Relations of Homo sapiens CHAT in MSigDB transcription factor motif sets, through Pathway Commons

CHAT has its expression controlled by CEBPA; EBF2; ESR1; ESRRA; GCM1; GTF3A; MAZ; NF1; NR3C1; PBX1; POU3F2; REPIN1; REST; SF1; SP1; TAL1; TCF3; UBP1.